Disease: Cystic renal dysplasia
Species: Homo sapiens
Database: DisGeNET, all sources
UMLS: C1834931
Class: Anatomical Abnormality

Score 0.1 to 0.3 (7):
- HNF1B (HNF1 homeobox B)
- BICC1 (BicC family RNA binding protein 1)
- NEK8 (NIMA related kinase 8)
- PKD1 (polycystin 1, transient receptor potential channel interacting)
- TBX18 (T-box transcription factor 18)
- CEP290 (centrosomal protein 290)
- BMPER (BMP binding endothelial regulator)

Score below 0.1, mostly text-mined (5):
- BMP4 (bone morphogenetic protein 4)
- DACH1 (dachshund family transcription factor 1)
- FGFR3 (fibroblast growth factor receptor 3)
- MKS1 (MKS transition zone complex subunit 1)
- GLIS3 (GLIS family zinc finger 3)
